Organism: Homo sapiens
Source: Human Reference Atlas ASCT+B tables
Organ: kidney
References: PMID:31249312, PMCID:PMC6597610; https://doi.org/10.1038/s41467-019-10861-2; https://doi.org/10.1172/jci.insight.133267; https://doi.org/10.1038/s41586-020-2941-1; https://doi.org/10.1038/s41467-019-12872-5

Gene markers (3):
PROX1, MMRN1, TBX1

Protein markers (1):
- PECAM1 (platelet and endothelial cell adhesion molecule 1)

Cell type: Lymphatic Endothelial Cell, kidney
Located in: Endothelium (non glomerular)
